Organism: Homo sapiens
Source: ChEA3 tissue library, all tissues
Content: genes co-expressed with the factor in samples of this tissue

Co-expressed genes (300):
HOXB3, HOXB9, HOXB6, HOXB8, HOXB5, ABCB10P4, PRAME, CPED1, MDC1, ADAMTS14, PHF19, SSX1, SAGE1, FAM178B, ALDH1A2, NUP214, GS1-600G8.4, CT55, HOXB2, OR51B4, CTCFL, UBR4, GAGE1, SOD1P3, ATXN2L,
PRRC2A, HNRNPUL1, OR51B5, HNRNPL, CIZ1, DSCR4, RPL23AP47, BAHCC1, WASH5P, HCFC1, SSX2, SRRM2, RANBP1, SF3A2, KHSRP, KCNH2, LPAR4, GATA1, SRCAP, PKN3, TRRAP, PPIL2, ADAMTSL4, SUPT6H, DGCR8,
SSX3, NMU, INPPL1, GAGE2E, ANP32B, ILF3, RHOXF2, AK2, XKR3, NSD2, CDC45, VWDE, VARS1, RP11-496H1.1, HNRNPA3, CPSF6, RPL23AP42, HBBP1, MKI67, ABL1, PKD1P6, URB1, KDM5C, EP400, KMT5A,
POM121, GABRE, HIRA, SFPQ, PKLR, HUWE1, SSX2B, NUP153, MAGEB1, GSE1, KIFC1, PIM1, INCENP, SNX18P2, SNHG32, ACIN1, UFD1, TAF15, PASD1, HK1, PTBP1, UBAP2L, POLE, HOXC4, UBAC1,
HNRNPU, LDB1, PRPF8, BAG6, PCBP2, TOP3B, U2AF2, MCM3AP, AGO2, MTA2, DNM2, PRR12, NUP188, CEP85, SPEN, CT45A10, MED15, RCC1, CHD4, PKD1P1, PRKDC, NUP210, LMNB1, YBX1, SAMD4B,
PRRC2B, DDX39B, HIC2, MAPK1, MEIOB, GTPBP2, ICAM5, GCN1, NBPF4, FBL, CNOT1, ANKRD52, MAGEA3, CRKL, DSCR8, PICALM, MAZ, HOXA5, NOC2L, DAZAP1, IGF2BP1, PI4KAP2, NCAPG2, SNRNP200, ASXL1,
PABPC4, RHAG, KIF2C, BX004987.1, ZKSCAN8, REXO1, KPNB1, SND1, LMNB2, RAI1, FBXL19, CIC, NUP205, FUS, HOXB7, MTCO3P39, PBX2, ALYREF, DDX11, GATAD2A, KMT2B, KRT8P4, BAZ2A, TICRR, TUFMP1,
MPP1, AKAP17A, LRRC59, RP11-586K12.13, SSRP1, CSAG1, BCOR, SMC4, SUPT5H, SZRD1, RP11-958N24.1, FAM27E3, HOXA4, BRD2, SF1, SYMPK, NTN1, IGDCC3, AKT2, POLD1, NOP14, NBPF6, EIF3B, ATAD3A, SPAG5,
CARM1, RPTOR, GANAB, NPLOC4, PES1P1, HNRNPD, GTSF1, SRRT, ZNF609, BCORL1, HERC2, H1-10, DVL3, RP11-1212A22.1, SMARCD1, GOLGA2, YARS1, PPP6R1, HHEX, TPX2, POLR2A, UBA2, CAD, NEURL4, KEL,
H2AX, SETD1A, MYB, SMC1A, MAFG, ARHGEF2, GAGE12J, PYCR2, SCAF1, RAVER1, FAM168B, HDAC1, PRPF19, DROSHA, VEGFC, GAGE2A, PPM1F, ZNF777, IRS4, KMT2D, SMG1, FBRS, DPP9, SF3B3, ERF,
MAGEA9B, MAN2A2, STAT5A, SEC24C, LARP1, GARS1, RUMY3, ACSM3, TRIM28, GALNT5, ZBTB12, STIL, DCAF15, GART, CDC14A, CPSF7, USP48, ZNF768, LONP1, IPO7, HNRNPUL2, CDK12, EEF2, LENG8, ARHGAP11A,
SLC5A7, AARS1, PA2G4, SMARCC2, CNOT3, SNRPA, MAGEB2, HP1BP3, NBPF1, NUMA1, AP2B1, SRSF4, SCAF4, MLXIP, RFWD3, XPO1, ARID1A, UBE2L3, TPTEP1, EXO1, NUTM2D, YDJC, SP1, MAGEC1, RNF40

Transcription factor: HOXB4 (homeobox B4)
